# SMOKING STATUS (CURRENT VS NEVER)

Organism: Homo sapiens
Source: Enrichr library GWAS Catalog 2025
Set type: genes mapped to variants associated with a trait
Resource: https://www.ebi.ac.uk/gwas

Genes (16):
FAM163B, TMEM182, BARHL2, CAMKMT, TMPRSS5, NCAM1, PBX1, LSM8, CHRNA2, DBH, CTTNBP2, NPAS3, SEMA6D, DRD2, CCDC171, ZNF644
